# California encephalitis

Organism: Homo sapiens
Source: Enrichr library Rare Diseases AutoRIF Gene Lists
Set type: genes associated with a disease
Resource: https://amp.pharm.mssm.edu/geneshot/

Genes (252):
SARAF, KL, NLRP3, STAT1, CASP3, IL10, IGF2R, AXL, MKI67, GAS6, IL27, SACS, LGI1, PALM, CXCL9, C6, IL32, EPCAM, TAT, DNM1L, IL1R1, CDK5R1, IGLON5, FGF2, IL1B,
RTCA, MIP, FAS, ICAM1, HMGB1, CCL5, NEK7, AFP, MARS1, RHO, GSK3B, CD44, TLR2, CSF1, CCL8, CD99, CXCL1, EPHX2, LAMP1, GAL, CA1, EPHX1, KIF3A, KY, EPHB1,
CXCL10, FRY, SCT, CCL22, PARP1, LAMP2, TDP2, SARS1, FGA, ACE, IRAK1, LIMK1, TLR8, CXCR3, PTS, CSF1R, M6PR, SRI, CCL2, PRKN, IL4, OLIG2, BAD, IL6, MMP9,
MAPT, MAP2, LRRTM2, TNFSF13B, DNAJB6, CXCL13, MYD88, TBP, ISG15, HLA-DRB1, TG, MBP, PAK1, CD4, CDK5, GFAP, CHIA, GDNF, DDT, NRL, MFN1, SH2B3, CCR2, LGALS1, TEK,
MMP10, BECN1, CASP1, CXCR4, LUM, NR3C1, PTEN, NGF, SYP, STAR, PILRB, MADCAM1, PIP, CA3, BDNF, NSF, PSCA, HPRT1, MX1, TSPO, UNC93B1, MAVS, HPD, CCL4, TYRO3,
ARC, EBP, CPE, CRTC2, ARG1, CD19, PYCARD, BCL2L11, IL17C, TERT, CREB1, CIC, CCL23, HP, CDC42, PDF, SIX4, TLR3, DAPK2, C2, CTNNB1, PCBP2, IKBKB, AKT1, FGF1,
MIA, C1QB, RELB, KIT, ITGA4, SOCS3, IFNAR1, CXCL12, NES, CX3CR1, VIM, PLA2G4A, MERTK, TNFSF14, SOCS1, SARM1, CD74, GPI, TLE5, CD28, TTPA, NFKBIA, CXCL5, PRNT, GAN,
SELL, CD68, TGFB1, C3, ERBB2, ICOS, EMX1, HLA-A, POMC, PINK1, FOXP3, MOG, AK5, CAPS, TNF, CD69, CCK, BCL2, BCL11B, S100B, TREM2, TIMP1, SRC, CHML, IL17A,
POLE, LAT, LAT2, PAM, TLR7, SOD1, AIF1, KCNN3, F7, ANG, CCR5, CCL7, NOS2, CRP, IL17F, CEACAM1, APCS, F3, RAG1, DNAJB11, CCR1, SNCA, IL15, KLRK1, C7,
HLA-C, ABCG1, TLR4, SPP1, GALC, RPE, CIT, NMS, AMN, AQP4, NODAL, F2, CD1D, CEACAM5, CA2, CD14, CYBB, CD163, APP, SIRT1, PML, PLP1, EGR1, MTOR, DBT,
RTN1, CSF3R
